microRNA set: Lbh
Species: Mus musculus
Database: miEAA, NPInter mature

microRNAs (6):
- mmu-miR-29a-3p
- mmu-miR-320-3p
- mmu-miR-338-3p
- mmu-miR-410-3p
- mmu-miR-467f
- mmu-miR-669f-3p
